# INTS13 (integrator complex subunit 13)

Organism: Homo sapiens
Source: TransmiR v3, ChIP-seq

Level 1: binding at a predicted promoter (256):
hsa-let-7a-3, hsa-let-7b, hsa-let-7e, hsa-mir-10392, hsa-mir-10393, hsa-mir-10394, hsa-mir-10395, hsa-mir-10396a, hsa-mir-10396b, hsa-mir-10397, hsa-mir-10398, hsa-mir-10399, hsa-mir-10400, hsa-mir-10401, hsa-mir-10522, hsa-mir-10a, hsa-mir-11401, hsa-mir-1179, hsa-mir-1180, hsa-mir-1184-1, hsa-mir-1205, hsa-mir-1206, hsa-mir-1207, hsa-mir-12115, hsa-mir-12119,
hsa-mir-12122, hsa-mir-12124, hsa-mir-12126, hsa-mir-12127, hsa-mir-12128, hsa-mir-12129, hsa-mir-12130, hsa-mir-12133, hsa-mir-12135, hsa-mir-12136, hsa-mir-1225, hsa-mir-1229, hsa-mir-1234, hsa-mir-1247, hsa-mir-125a, hsa-mir-1271, hsa-mir-128-1, hsa-mir-128-2, hsa-mir-1285-2, hsa-mir-1288, hsa-mir-129-2, hsa-mir-1302-10, hsa-mir-1302-2, hsa-mir-1302-3, hsa-mir-132,
hsa-mir-141, hsa-mir-146b, hsa-mir-1538, hsa-mir-181c, hsa-mir-181d, hsa-mir-1843, hsa-mir-190a, hsa-mir-196b, hsa-mir-197, hsa-mir-1976, hsa-mir-200c, hsa-mir-212, hsa-mir-219a-1, hsa-mir-219b, hsa-mir-221, hsa-mir-222, hsa-mir-2276, hsa-mir-23a, hsa-mir-23b, hsa-mir-24-1, hsa-mir-24-2, hsa-mir-26a-1, hsa-mir-27a, hsa-mir-27b, hsa-mir-301a,
hsa-mir-3124, hsa-mir-3126, hsa-mir-3134, hsa-mir-3143, hsa-mir-3159, hsa-mir-3162, hsa-mir-3178, hsa-mir-3180-1, hsa-mir-3180-2, hsa-mir-3180-3, hsa-mir-3180-4, hsa-mir-3180-5, hsa-mir-3183, hsa-mir-3184, hsa-mir-3186, hsa-mir-3187, hsa-mir-3188, hsa-mir-3190, hsa-mir-3195, hsa-mir-3199-1, hsa-mir-3202-1, hsa-mir-320b-1, hsa-mir-320c-1, hsa-mir-320e, hsa-mir-326,
hsa-mir-330, hsa-mir-33b, hsa-mir-34a, hsa-mir-3619, hsa-mir-3648-1, hsa-mir-3648-2, hsa-mir-3649, hsa-mir-3650, hsa-mir-3661, hsa-mir-3665, hsa-mir-3678, hsa-mir-3688-2, hsa-mir-3714, hsa-mir-378i, hsa-mir-3908, hsa-mir-3913-1, hsa-mir-3913-2, hsa-mir-3919, hsa-mir-3921, hsa-mir-3927, hsa-mir-3928, hsa-mir-3943, hsa-mir-3975, hsa-mir-4304, hsa-mir-4322,
hsa-mir-4420, hsa-mir-4425, hsa-mir-4439, hsa-mir-4442, hsa-mir-4465, hsa-mir-4466, hsa-mir-4479, hsa-mir-4486, hsa-mir-4487, hsa-mir-4496, hsa-mir-4508, hsa-mir-4514, hsa-mir-4518, hsa-mir-4522, hsa-mir-4530, hsa-mir-454, hsa-mir-4638, hsa-mir-4660, hsa-mir-4665, hsa-mir-4674, hsa-mir-4677, hsa-mir-4678, hsa-mir-4687, hsa-mir-4688, hsa-mir-4697,
hsa-mir-4703, hsa-mir-4710, hsa-mir-4712, hsa-mir-4726, hsa-mir-4728, hsa-mir-4733, hsa-mir-4734, hsa-mir-4736, hsa-mir-4737, hsa-mir-4746, hsa-mir-4754, hsa-mir-4757, hsa-mir-4763, hsa-mir-4767, hsa-mir-4793, hsa-mir-4794, hsa-mir-4795, hsa-mir-4796, hsa-mir-4797, hsa-mir-5002, hsa-mir-5004, hsa-mir-5087, hsa-mir-5093, hsa-mir-5188, hsa-mir-5194,
hsa-mir-548ak, hsa-mir-548bb, hsa-mir-548c, hsa-mir-548e, hsa-mir-548h-4, hsa-mir-548t, hsa-mir-548v, hsa-mir-548z, hsa-mir-5580, hsa-mir-5584, hsa-mir-563, hsa-mir-564, hsa-mir-568, hsa-mir-5684, hsa-mir-5692c-2, hsa-mir-5693, hsa-mir-5696, hsa-mir-5698, hsa-mir-5703, hsa-mir-5787, hsa-mir-582, hsa-mir-606, hsa-mir-6073, hsa-mir-6077, hsa-mir-6080,
hsa-mir-6081, hsa-mir-6083, hsa-mir-6089-1, hsa-mir-6090, hsa-mir-6129, hsa-mir-6132, hsa-mir-615, hsa-mir-626, hsa-mir-639, hsa-mir-642a, hsa-mir-6505, hsa-mir-651, hsa-mir-6511a-2, hsa-mir-6529, hsa-mir-658, hsa-mir-670, hsa-mir-6716, hsa-mir-6721, hsa-mir-6726, hsa-mir-6730, hsa-mir-6737, hsa-mir-6746, hsa-mir-6757, hsa-mir-6764, hsa-mir-6769b,
hsa-mir-6770-2, hsa-mir-6773, hsa-mir-6777, hsa-mir-6782, hsa-mir-6787, hsa-mir-6790, hsa-mir-6795, hsa-mir-6796, hsa-mir-6811, hsa-mir-6813, hsa-mir-6825, hsa-mir-6833, hsa-mir-6859-2, hsa-mir-6870, hsa-mir-6880, hsa-mir-6883, hsa-mir-6885, hsa-mir-6893, hsa-mir-7-2, hsa-mir-7112, hsa-mir-7152, hsa-mir-760, hsa-mir-7845, hsa-mir-7848, hsa-mir-7976,
hsa-mir-8075, hsa-mir-9851, hsa-mir-9898, hsa-mir-9899, hsa-mir-9903, hsa-mir-99b

Level 2: binding at a promoter supported by high-throughput data (630):
hsa-let-7a-1, hsa-let-7d, hsa-let-7f-1, hsa-let-7g, hsa-let-7i, hsa-mir-101-1, hsa-mir-101-2, hsa-mir-103a-1, hsa-mir-103a-2, hsa-mir-106b, hsa-mir-107, hsa-mir-10b, hsa-mir-1181, hsa-mir-1183, hsa-mir-1200, hsa-mir-1204, hsa-mir-1226, hsa-mir-1227, hsa-mir-1233-1, hsa-mir-1233-2, hsa-mir-1236, hsa-mir-1237, hsa-mir-1238, hsa-mir-1243, hsa-mir-1244-1,
hsa-mir-1248, hsa-mir-1251, hsa-mir-1254-1, hsa-mir-1255a, hsa-mir-1255b-2, hsa-mir-1256, hsa-mir-126, hsa-mir-1262, hsa-mir-1268b, hsa-mir-1273c, hsa-mir-1273d, hsa-mir-1276, hsa-mir-1277, hsa-mir-1278, hsa-mir-1281, hsa-mir-1284, hsa-mir-1285-1, hsa-mir-1287, hsa-mir-1289-1, hsa-mir-1290, hsa-mir-1291, hsa-mir-1292, hsa-mir-1293, hsa-mir-1296, hsa-mir-1302-11,
hsa-mir-1302-4, hsa-mir-1303, hsa-mir-1304, hsa-mir-1305, hsa-mir-1306, hsa-mir-1307, hsa-mir-130a, hsa-mir-130b, hsa-mir-1322, hsa-mir-1343, hsa-mir-135a-2, hsa-mir-135b, hsa-mir-138-1, hsa-mir-140, hsa-mir-142, hsa-mir-148a, hsa-mir-148b, hsa-mir-149, hsa-mir-1537, hsa-mir-1539, hsa-mir-155, hsa-mir-15a, hsa-mir-15b, hsa-mir-16-1, hsa-mir-16-2,
hsa-mir-17, hsa-mir-181a-1, hsa-mir-181a-2, hsa-mir-181b-1, hsa-mir-181b-2, hsa-mir-182, hsa-mir-1825, hsa-mir-183, hsa-mir-185, hsa-mir-186, hsa-mir-188, hsa-mir-18a, hsa-mir-1908, hsa-mir-1909, hsa-mir-191, hsa-mir-1913, hsa-mir-1914, hsa-mir-198, hsa-mir-199b, hsa-mir-19a, hsa-mir-19b-1, hsa-mir-20a, hsa-mir-21, hsa-mir-2110, hsa-mir-2116,
hsa-mir-218-1, hsa-mir-219a-2, hsa-mir-22, hsa-mir-2278, hsa-mir-2355, hsa-mir-2467, hsa-mir-25, hsa-mir-26b, hsa-mir-28, hsa-mir-2861, hsa-mir-2909, hsa-mir-29b-2, hsa-mir-29c, hsa-mir-301b, hsa-mir-3064, hsa-mir-30a, hsa-mir-30b, hsa-mir-30c-1, hsa-mir-30c-2, hsa-mir-30d, hsa-mir-30e, hsa-mir-3115, hsa-mir-3120, hsa-mir-3121, hsa-mir-3122,
hsa-mir-3125, hsa-mir-3127, hsa-mir-3128, hsa-mir-3130-2, hsa-mir-3133, hsa-mir-3135a, hsa-mir-3136, hsa-mir-3137, hsa-mir-3138, hsa-mir-3139, hsa-mir-3140, hsa-mir-3145, hsa-mir-3146, hsa-mir-3150a, hsa-mir-3153, hsa-mir-3154, hsa-mir-3155a, hsa-mir-3157, hsa-mir-3158-1, hsa-mir-3160-1, hsa-mir-3163, hsa-mir-3164, hsa-mir-3170, hsa-mir-3173, hsa-mir-3175,
hsa-mir-3177, hsa-mir-3179-1, hsa-mir-3179-4, hsa-mir-3181, hsa-mir-3192, hsa-mir-3193, hsa-mir-3198-1, hsa-mir-3198-2, hsa-mir-3199-2, hsa-mir-32, hsa-mir-320a, hsa-mir-320b-2, hsa-mir-324, hsa-mir-339, hsa-mir-33a, hsa-mir-340, hsa-mir-342, hsa-mir-345, hsa-mir-3605, hsa-mir-3609, hsa-mir-361, hsa-mir-3610, hsa-mir-3611, hsa-mir-3613, hsa-mir-3614,
hsa-mir-3615, hsa-mir-3618, hsa-mir-362, hsa-mir-3620, hsa-mir-3651, hsa-mir-3652, hsa-mir-3653, hsa-mir-3654, hsa-mir-3655, hsa-mir-3656, hsa-mir-3657, hsa-mir-3658, hsa-mir-3662, hsa-mir-3671, hsa-mir-3677, hsa-mir-3680-1, hsa-mir-3680-2, hsa-mir-3684, hsa-mir-3691, hsa-mir-3692, hsa-mir-378a, hsa-mir-378d-2, hsa-mir-378e, hsa-mir-378j, hsa-mir-3909,
hsa-mir-3912, hsa-mir-3914-2, hsa-mir-3917, hsa-mir-3922, hsa-mir-3936, hsa-mir-3939, hsa-mir-3940, hsa-mir-3941, hsa-mir-3942, hsa-mir-3944, hsa-mir-3960, hsa-mir-3973, hsa-mir-3978, hsa-mir-423, hsa-mir-424, hsa-mir-425, hsa-mir-4257, hsa-mir-4258, hsa-mir-4263, hsa-mir-4285, hsa-mir-4292, hsa-mir-4296, hsa-mir-4306, hsa-mir-4308, hsa-mir-4315-1,
hsa-mir-4315-2, hsa-mir-4323, hsa-mir-4422, hsa-mir-4424, hsa-mir-4434, hsa-mir-4440, hsa-mir-4441, hsa-mir-4444-1, hsa-mir-4448, hsa-mir-4449, hsa-mir-4452, hsa-mir-4453, hsa-mir-4459, hsa-mir-4467, hsa-mir-4469, hsa-mir-4470, hsa-mir-4476, hsa-mir-4480, hsa-mir-4482, hsa-mir-4485, hsa-mir-4498, hsa-mir-4499, hsa-mir-4503, hsa-mir-4504, hsa-mir-4506,
hsa-mir-450a-1, hsa-mir-450a-2, hsa-mir-450b, hsa-mir-4511, hsa-mir-4512, hsa-mir-4515, hsa-mir-4517, hsa-mir-4519, hsa-mir-4523, hsa-mir-4534, hsa-mir-4540, hsa-mir-4633, hsa-mir-4634, hsa-mir-4635, hsa-mir-4637, hsa-mir-4639, hsa-mir-4640, hsa-mir-4641, hsa-mir-4642, hsa-mir-4644, hsa-mir-4646, hsa-mir-4647, hsa-mir-4648, hsa-mir-4651, hsa-mir-4653,
hsa-mir-4655, hsa-mir-4657, hsa-mir-4658, hsa-mir-4659a, hsa-mir-4666a, hsa-mir-4667, hsa-mir-4668, hsa-mir-4669, hsa-mir-4672, hsa-mir-4673, hsa-mir-4676, hsa-mir-4680, hsa-mir-4681, hsa-mir-4685, hsa-mir-4690, hsa-mir-4691, hsa-mir-4695, hsa-mir-4700, hsa-mir-4706, hsa-mir-4707, hsa-mir-4709, hsa-mir-4714, hsa-mir-4720, hsa-mir-4721, hsa-mir-4723,
hsa-mir-4724, hsa-mir-4727, hsa-mir-4729, hsa-mir-4730, hsa-mir-4735, hsa-mir-4738, hsa-mir-4741, hsa-mir-4742, hsa-mir-4743, hsa-mir-4744, hsa-mir-4745, hsa-mir-4747, hsa-mir-4749, hsa-mir-4750, hsa-mir-4751, hsa-mir-4753, hsa-mir-4755, hsa-mir-4761, hsa-mir-4762, hsa-mir-4769, hsa-mir-4771-2, hsa-mir-4774, hsa-mir-4775, hsa-mir-4777, hsa-mir-4779,
hsa-mir-4781, hsa-mir-4782, hsa-mir-4784, hsa-mir-4786, hsa-mir-4800, hsa-mir-4803, hsa-mir-4804, hsa-mir-484, hsa-mir-486-1, hsa-mir-491, hsa-mir-4999, hsa-mir-499a, hsa-mir-5000, hsa-mir-5001, hsa-mir-5006, hsa-mir-5009, hsa-mir-500a, hsa-mir-500b, hsa-mir-501, hsa-mir-5010, hsa-mir-502, hsa-mir-503, hsa-mir-5047, hsa-mir-5088, hsa-mir-5089,
hsa-mir-5090, hsa-mir-5091, hsa-mir-5094, hsa-mir-5096, hsa-mir-511, hsa-mir-5187, hsa-mir-532, hsa-mir-542, hsa-mir-544b, hsa-mir-548a-3, hsa-mir-548aa-2, hsa-mir-548ac, hsa-mir-548al, hsa-mir-548am, hsa-mir-548ar, hsa-mir-548at, hsa-mir-548au, hsa-mir-548aw, hsa-mir-548d-1, hsa-mir-548f-3, hsa-mir-548h-3, hsa-mir-548j, hsa-mir-548k, hsa-mir-548n, hsa-mir-548o-2,
hsa-mir-548s, hsa-mir-550a-1, hsa-mir-550a-2, hsa-mir-550a-3, hsa-mir-551b, hsa-mir-553, hsa-mir-554, hsa-mir-555, hsa-mir-5572, hsa-mir-558, hsa-mir-5581, hsa-mir-5582, hsa-mir-5585, hsa-mir-5588, hsa-mir-561, hsa-mir-562, hsa-mir-5682, hsa-mir-5687, hsa-mir-569, hsa-mir-5690, hsa-mir-5695, hsa-mir-5697, hsa-mir-5699, hsa-mir-5706, hsa-mir-571,
hsa-mir-574, hsa-mir-575, hsa-mir-576, hsa-mir-578, hsa-mir-579, hsa-mir-580, hsa-mir-581, hsa-mir-583, hsa-mir-586, hsa-mir-588, hsa-mir-589, hsa-mir-590, hsa-mir-591, hsa-mir-593, hsa-mir-600, hsa-mir-601, hsa-mir-603, hsa-mir-607, hsa-mir-6070, hsa-mir-6075, hsa-mir-6079, hsa-mir-6084, hsa-mir-611, hsa-mir-612, hsa-mir-6124,
hsa-mir-6125, hsa-mir-613, hsa-mir-6133, hsa-mir-616, hsa-mir-6165, hsa-mir-619, hsa-mir-620, hsa-mir-621, hsa-mir-623, hsa-mir-624, hsa-mir-625, hsa-mir-628, hsa-mir-629, hsa-mir-630, hsa-mir-632, hsa-mir-634, hsa-mir-635, hsa-mir-636, hsa-mir-640, hsa-mir-641, hsa-mir-643, hsa-mir-644a, hsa-mir-647, hsa-mir-648, hsa-mir-6501,
hsa-mir-6502, hsa-mir-6504, hsa-mir-6506, hsa-mir-6508, hsa-mir-6509, hsa-mir-6511a-1, hsa-mir-6511b-1, hsa-mir-6511b-2, hsa-mir-6512, hsa-mir-6514, hsa-mir-6515, hsa-mir-6516, hsa-mir-652, hsa-mir-659, hsa-mir-660, hsa-mir-661, hsa-mir-664a, hsa-mir-664b, hsa-mir-671, hsa-mir-6717, hsa-mir-6719, hsa-mir-6727, hsa-mir-6728, hsa-mir-6729, hsa-mir-6732,
hsa-mir-6733, hsa-mir-6734, hsa-mir-6735, hsa-mir-6736, hsa-mir-6738, hsa-mir-6739, hsa-mir-6740, hsa-mir-6741, hsa-mir-6742, hsa-mir-6743, hsa-mir-6747, hsa-mir-6748, hsa-mir-6749, hsa-mir-6750, hsa-mir-6751, hsa-mir-6754, hsa-mir-6755, hsa-mir-6756, hsa-mir-6758, hsa-mir-6759, hsa-mir-6762, hsa-mir-6763, hsa-mir-6766, hsa-mir-6767, hsa-mir-6768,
hsa-mir-6769a, hsa-mir-6770-1, hsa-mir-6770-3, hsa-mir-6771, hsa-mir-6772, hsa-mir-6775, hsa-mir-6776, hsa-mir-6778, hsa-mir-6779, hsa-mir-6780a, hsa-mir-6780b, hsa-mir-6781, hsa-mir-6784, hsa-mir-6785, hsa-mir-6786, hsa-mir-6789, hsa-mir-6791, hsa-mir-6797, hsa-mir-6798, hsa-mir-6800, hsa-mir-6801, hsa-mir-6802, hsa-mir-6803, hsa-mir-6804, hsa-mir-6805,
hsa-mir-6807, hsa-mir-6808, hsa-mir-6810, hsa-mir-6812, hsa-mir-6816, hsa-mir-6817, hsa-mir-6818, hsa-mir-6819, hsa-mir-6820, hsa-mir-6821, hsa-mir-6823, hsa-mir-6824, hsa-mir-6826, hsa-mir-6827, hsa-mir-6829, hsa-mir-6831, hsa-mir-6832, hsa-mir-6835, hsa-mir-6836, hsa-mir-6837, hsa-mir-6838, hsa-mir-6839, hsa-mir-6840, hsa-mir-6841, hsa-mir-6843,
hsa-mir-6844, hsa-mir-6847, hsa-mir-6848, hsa-mir-6849, hsa-mir-6850, hsa-mir-6851, hsa-mir-6852, hsa-mir-6853, hsa-mir-6854, hsa-mir-6855, hsa-mir-6856, hsa-mir-6857, hsa-mir-6859-1, hsa-mir-6859-3, hsa-mir-6861, hsa-mir-6864, hsa-mir-6865, hsa-mir-6866, hsa-mir-6868, hsa-mir-6869, hsa-mir-6871, hsa-mir-6874, hsa-mir-6875, hsa-mir-6877, hsa-mir-6878,
hsa-mir-6879, hsa-mir-6881, hsa-mir-6882, hsa-mir-6884, hsa-mir-6886, hsa-mir-6888, hsa-mir-6889, hsa-mir-6890, hsa-mir-6892, hsa-mir-6894, hsa-mir-6895, hsa-mir-7-1, hsa-mir-7106, hsa-mir-7107, hsa-mir-7109, hsa-mir-7110, hsa-mir-7111, hsa-mir-7113, hsa-mir-7150, hsa-mir-7161, hsa-mir-744, hsa-mir-761, hsa-mir-762, hsa-mir-7641-2, hsa-mir-765,
hsa-mir-766, hsa-mir-769, hsa-mir-7705, hsa-mir-7706, hsa-mir-7851, hsa-mir-7854, hsa-mir-7855, hsa-mir-7974, hsa-mir-8055, hsa-mir-8057, hsa-mir-8066, hsa-mir-8072, hsa-mir-8073, hsa-mir-8077, hsa-mir-8082, hsa-mir-8085, hsa-mir-8086, hsa-mir-877, hsa-mir-887, hsa-mir-922, hsa-mir-92a-1, hsa-mir-92b, hsa-mir-93, hsa-mir-933, hsa-mir-939,
hsa-mir-940, hsa-mir-942, hsa-mir-943, hsa-mir-95, hsa-mir-96
